Set: hsa-miR-451
Species: Homo sapiens
Database: Harmonizome dataset TargetScan Predicted Conserved microRNA Targets
Description: microRNA 451a. microRNAs (miRNAs) are short (20-24 nt) non-coding RNAs that are involved in post-transcriptional regulation of gene expression in multicellular organisms by affecting both the stability and translation of mRNAs. miRNAs are transcribed by RNA polymerase II as part of capped and polyadenylated primary transcripts (pri-miRNAs) that can be either protein-coding or non-coding. The primary transcript is cleaved by the Drosha ribonuclease III enzyme to produce an approximately 70-nt stem-loop precursor miRNA (pre-miRNA), which is further cleaved by the cytoplasmic Dicer ribonuclease to generate the mature miRNA and antisense miRNA star (miRNA*) products. The mature miRNA is incorporated into a RNA-induced silencing complex (RISC), which recognizes target mRNAs through imperfect base pairing with the miRNA and most commonly results in translational inhibition or destabilization of the target mRNA. The RefSeq represents the predicted microRNA stem-loop. [provided by RefSeq, Sep 2009] (NCBI Entrez Gene Database, 574411)
Link: http://www.targetscan.org/cgi-bin/targetscan/vert_70/targetscan.cgi?mirg=hsa-miR-451
Set type: microRNA
Association: target gene-microRNA associations predicted using conserved miRNA seed sequences
Measurement: association by computational motif search

Genes (20):
PSMB8, OSR1, TTN, EMSY, AEBP2, S1PR2, MEX3C, CAB39, SAMD4B, TSC1, TBX1, VAPA, PRR12, MEF2D, FBXO33, PMM2, TRIM66, CDKN2D, YWHAZ, GATAD2B
